meiotic chromosome segregation
Saccharomyces cerevisiae S288C, Gene Ontology annotations

The process in which genetic material, in the form of chromosomes, is organized into specific structures and then physically separated and apportioned to two or more sets during M phase of the meiotic cell cycle.

Identifier: GO:0045132
Parent terms: is a nuclear chromosome segregation; is a meiotic cell cycle process; part of meiotic nuclear division
Child terms with annotated genes: distributive segregation (1); homologous chromosome segregation (41); meiotic sister chromatid segregation (9); meiotic chromosome separation (5); meiotic metaphase chromosome alignment (11); meiotic spindle assembly (1)
Aspect: biological process
Evidence codes: IBA biological aspect of ancestor; IEA electronic annotation; IMP mutant phenotype; NAS non-traceable author statement

Genes annotated directly (13):
- CSM2 (Csm2p): involved in, IMP PMID:11470404
- SGS1 (ATP-dependent DNA helicase SGS1): involved in, IMP PMID:7736577
- AMA1 (Ama1p): involved in, IMP PMID:23101628
- HRR25 (serine/threonine protein kinase HRR25): involved in, NAS PMID:16990132; IEA
- NUF2 (kinetochore-associated Ndc80 complex subunit NUF2): involved in, IBA
- LRS4 (Lrs4p): involved in, NAS PMID:16990132
- CSM3 (Csm3p): involved in, IMP PMID:11470404
- CSM4 (Csm4p): involved in, IMP PMID:11470404
- NUD1 (Nud1p): involved in, IMP PMID:16888627
- MAM1 (Mam1p): involved in, IMP PMID:11470404; NAS PMID:16990132
- AFT1 (DNA-binding transcription factor AFT1): involved in, IMP PMID:22157760
- SGO1 (Sgo1p): involved in, IEA
- CSM1 (Csm1p): involved in, IMP PMID:11470404; NAS PMID:16990132

Complexes and other annotated entities (1):
- Monopolin complex: involved in, NAS PMID:16990132

Further genes annotated to more specific terms (48):
- ZIP1 (Zip1p)
- SET1 (histone methyltransferase SET1)
- MMS22 (Mms22p)
- DSN1 (MIND complex subunit DSN1)
- NBL1 (borealin)
- MPS3 (Mps3p)
- CDC5 (polo kinase CDC5)
- DMC1 (recombinase DMC1)
- MSH5 (MutS family protein MSH5)
- NDJ1 (Ndj1p)
- HFM1 (DNA helicase)
- GMC2 (Gmc2p)
- ESP1 (separase)
- HOP2 (Hop2p)
- SCP160 (Scp160p)
- ECM11 (Ecm11p)
- IPL1 (aurora kinase)
- YCS4 (condensin subunit YCS4)
- MPS2 (Mps2p)
- PDS1 (securin)
- TUB1 (alpha-tubulin TUB1)
- RED1 (Red1p)
- ZIP2 (Zip2p)
- CDC28 (cyclin-dependent serine/threonine-protein kinase CDC28)
- CDC55 (protein phosphatase 2A regulatory subunit CDC55)
- CST9 (SUMO ligase CST9)
- IRC15 (Irc15p)
- KIP3 (tubulin-dependent ATPase KIP3)
- SPO16 (Spo16p)
- HED1 (Hed1p)
- SLI15 (Sli15p)
- IML3 (Iml3p)
- REC8 (Rec8p)
- MAD3 (Mad3p)
- YCG1 (condensin subunit YCG1)
- HOP1 (Hop1p)
- TUB3 (alpha-tubulin TUB3)
- KRE28 (Kre28p)
- BIR1 (survivin)
- CIN8 (kinesin motor protein CIN8)
- SMC3 (cohesin subunit SMC3)
- MND1 (Mnd1p)
- RDH54 (DNA-dependent ATPase RDH54)
- PDS5 (sister chromatid cohesion factor PDS5)
- CDC7 (serine/threonine protein kinase CDC7)
- SPO22 (Spo22p)
- SPO11 (DNA topoisomerase (ATP-hydrolyzing))
- RAD50 (MRX complex DNA-binding subunit)
